# BNIP2

Organism: Homo sapiens
Source: Harmonizome dataset Pathway Commons Protein-Protein Interactions
Set type: interacting protein
Association: protein-protein associations from low-throughput or high-throughput protein-protein interaction data
Measurement: association by data aggregation

BCL2/adenovirus E1B 19kDa interacting protein 2. This gene is a member of the BCL2/adenovirus E1B 19 kd-interacting protein (BNIP) family. It interacts with the E1B 19 kDa protein, which protects cells from virally-induced cell death. The encoded protein also interacts with E1B 19 kDa-like sequences of BCL2, another apoptotic protector. [provided by RefSeq, Mar 2011] (NCBI Entrez Gene Database, 663)

Genes (14):
- ARHGAP1 (Rho GTPase activating protein 1)
- ARHGAP8 (Rho GTPase activating protein 8)
- BCL2 (BCL2 apoptosis regulator)
- BNIP3L (BCL2 interacting protein 3 like)
- BNIPL (BCL2 interacting protein like)
- CDC42 (cell division cycle 42)
- CREB3 (cAMP responsive element binding protein 3)
- FGFR1 (fibroblast growth factor receptor 1)
- FRK (fyn related Src family tyrosine kinase)
- HEXB (hexosaminidase subunit beta)
- HSPA1B (heat shock protein family A (Hsp70) member 1B)
- MAP2K6 (mitogen-activated protein kinase kinase 6)
- NCBP1 (nuclear cap binding protein subunit 1)
- UBC (ubiquitin C)

Link: http://www.ncbi.nlm.nih.gov/gene/663
